GO term: sodium:chloride symporter activity
Species: Xenopus tropicalis
Database: Gene Ontology annotations
Description: Enables the transfer of a solute or solutes from one side of a membrane to the other according to the reaction: Na+(out) + Cl-(out) = Na+(in) + Cl-(in).
Identifier: GO:0015378
Parent terms: is a monoatomic anion:sodium symporter activity; is a chloride:monoatomic cation symporter activity
Child terms with annotated genes: dopamine:sodium symporter activity (2); gamma-aminobutyric acid:sodium:chloride symporter activity (7); norepinephrine:sodium symporter activity (1); serotonin:sodium:chloride symporter activity (10); sodium:potassium:chloride symporter activity (4)
Aspect: molecular function
Evidence codes: IEA electronic annotation

Genes annotated directly (2):
- slc12a3 (solute carrier family 12 member 3): enables, IEA
- slc6a2 (solute carrier family 6 member 2): enables, IEA

Further genes annotated to more specific terms (21):
LOC101732756, lyl1, slc12a1, slc12a2, slc12a3l, slc18a1, slc18a1.3, slc18a1.4, slc18a1.5, slc18a1.7, slc18a1.8, slc18a2, slc6a1, slc6a11, slc6a12, slc6a3, slc6a4, slc6a6, slc6a8, slc6a8l, XB5944457
